acrofacial dysostosis Cincinnati type
Homo sapiens, Alliance of Genome Resources disease annotations

An acrofacial dysostosis characterized by a spectrum of mandibulofacial dysostosis phenotypes, such as cleft palate, micrognathia, malar flattening, microcephaly and, in some cases, extrafacial skeletal defects. It is that has material basis in heterozygous mutation in the POLR1A gene on chromosome 2p11.

Identifier: DOID:0060353
Synonyms: AFDCIN; Cincinnati type of acrofacial dysostosis
Parent terms: is a autosomal dominant disease; is a acrofacial dysostosis; is a Mandibulofacial Dysostosis
Evidence codes: IAGP association of genotype and phenotype; IEA electronic annotation

Associated genes (1):
- POLR1A (RNA polymerase I subunit A): implicated, IAGP | implicated via orthology, IEA based on polr1a (Dre)
